Organism: Drosophila melanogaster
Source: Gene Ontology annotations
Aspect: molecular function
Evidence codes: IBA biological aspect of ancestor; IDA direct assay; IEA electronic annotation

Genes annotated directly (1):
- Tps1 (Trehalose-6-phosphate synthase 1): enables, IDA PMID:22762304; IEA; IBA

GO term: alpha,alpha-trehalose-phosphate synthase (UDP-forming) activity
Catalysis of the reaction: UDP-glucose + D-glucose-6-phosphate = UDP + alpha,alpha-trehalose-6-phosphate.
Identifier: GO:0003825
Synonyms: transglucosylase activity; trehalose 6-phosphate synthase activity; trehalose 6-phosphate synthetase activity; trehalose-phosphate synthase activity; trehalose-phosphate synthetase activity; trehalosephosphate-UDP glucosyl transferase activity
Parent terms: is a UDP-glucosyltransferase activity
